# regulation of calcium ion transmembrane transport via high voltage-gated calcium channel

Organism: Homo sapiens
Source: Gene Ontology annotations
Aspect: biological process
Evidence codes: IBA biological aspect of ancestor; IDA direct assay; IEA electronic annotation; IGI genetic interaction; ISS sequence or structural similarity; TAS traceable author statement

Any process that modulates the frequency, rate or extent of generation of calcium ion transmembrane transport via high voltage-gated calcium channel.

Genes annotated directly (11):
- PDE4D (phosphodiesterase 4D): involved in, ISS (occurs in regular ventricular cardiac myocyte; part of negative regulation of relaxation of cardiac muscle; occurs in regular ventricular cardiac myocyte; part of regulation of cardiac muscle cell contraction)
- NOS1 (nitric oxide synthase 1): involved in, TAS PMID:18337493; TAS (occurs in regular cardiac myocyte) PMID:21536106
- CAMK2D (calcium/calmodulin dependent protein kinase II delta): involved in, ISS
- NPPA (natriuretic peptide A): involved in, IEA; ISS (occurs in cardiocyte) PMID:8301666
- CACNG1 (calcium voltage-gated channel auxiliary subunit gamma 1): involved in, ISS; IBA
- NOS1AP (nitric oxide synthase 1 adaptor protein): acts upstream of, ISS (occurs in regular ventricular cardiac myocyte) PMID:18337493 | involved in, TAS PMID:24665357
- CACNA2D1 (calcium voltage-gated channel auxiliary subunit alpha2delta 1): involved in, IGI with CACNA1A, APP, CACNB1 (has input CACNA1A) PMID:21883149
- MIR21 (microRNA 21): involved in, IDA (occurs in cardiac muscle cell; part of cardiac muscle cell action potential) PMID:25107449
- PDE4B (phosphodiesterase 4B): involved in, ISS (occurs in regular ventricular cardiac myocyte; part of negative regulation of relaxation of cardiac muscle; occurs in regular ventricular cardiac myocyte; part of regulation of cardiac muscle cell contraction)
- CACNB1 (calcium voltage-gated channel auxiliary subunit beta 1): involved in, IGI with CACNA1A, APP, CACNA2D1 (has input CACNA1A) PMID:21883149
- CACNG6 (calcium voltage-gated channel auxiliary subunit gamma 6): involved in, IBA

Shown not to apply (1):
- APP (amyloid beta precursor protein): involved in, IDA PMID:21883149

Further genes annotated to more specific terms (7):
BIN1, CACNB2, G6PD, MIR1-1, MIR328, SESTD1, UBR3

Identifier: GO:1902514
Parent terms: is a regulation of calcium ion transmembrane transport
Regulates: regulates calcium ion transmembrane transport via high voltage-gated calcium channel
Child terms with annotated genes: negative regulation of calcium ion transmembrane transport via high voltage-gated calcium channel (4); positive regulation of calcium ion transmembrane transport via high voltage-gated calcium channel (3)
